Organism: Homo sapiens
Source: Harmonizome dataset GWASdb SNP-Phenotype Associations
Set type: phenotype
Association: gene-phenotype associations by manual GWAS curation
Measurement: genetic association by data aggregation from genome-wide association and other genetic association studies

Genes (139):
- MST1 (macrophage stimulating 1)
- GPR35 (G protein-coupled receptor 35)
- TCF4 (transcription factor 4)
- HLA-DPB1 (major histocompatibility complex, class II, DP beta 1)
- IL2RA (interleukin 2 receptor subunit alpha)
- GAS7 (growth arrest specific 7)
- HDAC7 (histone deacetylase 7)
- PLXNA4 (plexin A4)
- PTPRU (protein tyrosine phosphatase receptor type U)
- MAGI2 (membrane associated guanylate kinase, WW and PDZ domain containing 2)
- VPS26B (VPS26 retromer complex component B)
- BSPRY (B-box and SPRY domain containing)
- KIRREL3 (kirre like nephrin family adhesion molecule 3)
- TNFSF13B (TNF superfamily member 13b)
- TENM4 (teneurin transmembrane protein 4)
- NAB1 (NGFI-A binding protein 1)
- IL12RB2 (interleukin 12 receptor subunit beta 2)
- STK35 (serine/threonine kinase 35)
- ACAD9 (acyl-CoA dehydrogenase family member 9)
- ERC1 (ELKS/RAB6-interacting/CAST family member 1)
- TNPO3 (transportin 3)
- AJAP1 (adherens junctions associated protein 1)
- TNFRSF11B (TNF receptor superfamily member 11b)
- MTUS2 (microtubule associated scaffold protein 2)
- PDE1A (phosphodiesterase 1A)
- ZPR1 (ZPR1 zinc finger)
- GLDC (glycine decarboxylase)
- LY9 (lymphocyte antigen 9)
- THSD7A (thrombospondin type 1 domain containing 7A)
- TSC1 (TSC complex subunit 1)
- PEX14 (peroxisomal biogenesis factor 14)
- KDM4C (lysine demethylase 4C)
- KLHL29 (kelch like family member 29)
- LRFN2 (leucine rich repeat and fibronectin type III domain containing 2)
- HIBADH (3-hydroxyisobutyrate dehydrogenase)
- AGBL4 (AGBL carboxypeptidase 4)
- PKHD1L1 (PKHD1 like 1)
- CNTN4 (contactin 4)
- LYZL2 (lysozyme like 2)
- GPC6 (glypican 6)
- ONECUT1 (one cut homeobox 1)
- AK8 (adenylate kinase 8)
- GRID1 (glutamate ionotropic receptor delta type subunit 1)
- ASTN2 (astrotactin 2)
- TTBK1 (tau tubulin kinase 1)
- CEP85 (centrosomal protein 85)
- TNFSF15 (TNF superfamily member 15)
- GALNT18 (polypeptide N-acetylgalactosaminyltransferase 18)
- SDCCAG8 (SHH signaling and ciliogenesis regulator SDCCAG8)
- LMX1B (LIM homeobox transcription factor 1 beta)
- LIPK (lipase family member K)
- ELL (elongation factor for RNA polymerase II)
- CRTAC1 (cartilage acidic protein 1)
- DLGAP2 (DLG associated protein 2)
- ABCC8 (ATP binding cassette subfamily C member 8)
- RBFOX1 (RNA binding fox-1 homolog 1)
- CSMD1 (CUB and Sushi multiple domains 1)
- PPFIA2 (PPFI scaffold protein A2)
- SPIB (Spi-B transcription factor)
- PLPPR1 (phospholipid phosphatase related 1)
- FBXL13 (F-box and leucine rich repeat protein 13)
- HIP1 (huntingtin interacting protein 1)
- FGF14 (fibroblast growth factor 14)
- PTPN13 (protein tyrosine phosphatase non-receptor type 13)
- CSMD2 (CUB and Sushi multiple domains 2)
- ADAM17 (ADAM metallopeptidase domain 17)
- LANCL2 (LanC like glutathione S-transferase 2)
- RPL3 (ribosomal protein L3)
- CLEC16A (C-type lectin domain containing 16A)
- EXOC3L4 (exocyst complex component 3 like 4)
- RAD51B (RAD51 paralog B)
- TNFSF8 (TNF superfamily member 8)
- TIMMDC1 (translocase of inner mitochondrial membrane domain containing 1)
- TSBP1 (testis expressed basic protein 1)
- RPS6KA4 (ribosomal protein S6 kinase A4)
- ARHGAP31 (Rho GTPase activating protein 31)
- TMEM39A (transmembrane protein 39A)
- IL7R (interleukin 7 receptor)
- WDR70 (WD repeat domain 70)
- LOC100506272
- TNFRSF1A (TNF receptor superfamily member 1A)
- IKZF3 (IKAROS family zinc finger 3)
- DENND1B (DENN domain containing 1B)
- PRDM16 (PR/SET domain 16)
- PLCL2 (phospholipase C like 2)
- MED1 (mediator complex subunit 1)
- PRICKLE1 (prickle planar cell polarity protein 1)
- COL17A1 (collagen type XVII alpha 1 chain)
- ELMO1 (engulfment and cell motility 1)
- DCC (DCC netrin 1 receptor)
- TP63 (tumor protein p63)
- CDK12 (cyclin dependent kinase 12)
- SDK1 (sidekick cell adhesion molecule 1)
- PLCB1 (phospholipase C beta 1)
- FBXL20 (F-box and leucine rich repeat protein 20)
- SLC17A8 (solute carrier family 17 member 8)
- PAX3 (paired box 3)
- GRIK1 (glutamate ionotropic receptor kainate type subunit 1)
- CNTN5 (contactin 5)
- HPCAL1 (hippocalcin like 1)
- GLI3 (GLI family zinc finger 3)
- MANBA (mannosidase beta)
- LY86-AS1 (LY86 antisense RNA 1)
- STAT4 (signal transducer and activator of transcription 4)
- CCDC88B (coiled-coil and HOOK domain protein 88B)
- ADAMTS13 (ADAM metallopeptidase with thrombospondin type 1 motif 13)
- LBH (LBH regulator of Wnt signaling pathway)
- TMEM117 (transmembrane protein 117)
- MAMDC2 (MAM domain containing 2)
- ITPK1 (inositol-tetrakisphosphate 1-kinase)
- HECTD4 (HECT domain E3 ubiquitin protein ligase 4)
- HNRNPK (heterogeneous nuclear ribonucleoprotein K)
- LMF1 (lipase maturation factor 1)
- MACIR (macrophage immunometabolism regulator)
- MAPT (microtubule associated protein tau)
- PCBP3 (poly(rC) binding protein 3)
- KIAA0825 (KIAA0825)
- COLEC12 (collectin subfamily member 12)
- ADAMTS17 (ADAM metallopeptidase with thrombospondin type 1 motif 17)
- PLEKHG1 (pleckstrin homology and RhoGEF domain containing G1)
- VWC2L (von Willebrand factor C domain containing 2 like)
- STAM (signal transducing adaptor molecule)
- NLRP5 (NLR family pyrin domain containing 5)
- PSD3 (pleckstrin and Sec7 domain containing 3)
- ATP10B (ATPase phospholipid transporting 10B (putative))
- PSORS1C1 (psoriasis susceptibility 1 candidate 1)
- ADD3 (adducin 3)
- TDRD5 (tudor domain containing 5)
- SLC39A11 (solute carrier family 39 member 11)
- PRKCA (protein kinase C alpha)
- RORA (RAR related orphan receptor A)
- PRKCE (protein kinase C epsilon)
- HERC6 (HECT and RLD domain containing E3 ubiquitin protein ligase family member 6)
- SLCO3A1 (solute carrier organic anion transporter family member 3A1)
- C2orf66 (chromosome 2 open reading frame 66)
- PGAP1 (post-GPI attachment to proteins inositol deacylase 1)
- MAB21L4 (mab-21 like 4)
- TGFBR1 (transforming growth factor beta receptor 1)
- DSCAML1 (DS cell adhesion molecule like 1)

Gene set: biliary tract abnormality
Link: http://jjwanglab.org/gwasdb/gwasdb2/gwasdb2/go_trait/HP:0001080
